Organism: Mus musculus
Source: miEAA, miRTarBase mature

microRNAs (7):
- mmu-miR-149-5p
- mmu-miR-15a-5p
- mmu-miR-17-5p
- mmu-miR-19b-3p
- mmu-miR-24-3p
- mmu-miR-340-5p
- mmu-miR-9-5p

microRNA set: Ccser2
